GO term: hydrolase activity, acting on carbon-nitrogen (but not peptide) bonds, in linear amidines
Species: Homo sapiens
Database: Gene Ontology annotations
Description: Catalysis of the hydrolysis of any non-peptide carbon-nitrogen bond in a linear amidine, a compound of the form R-C(=NH)-NH2.
Identifier: GO:0016813
Parent terms: is a hydrolase activity, acting on carbon-nitrogen (but not peptide) bonds
Child terms with annotated genes: allantoicase activity (1); arginase activity (3); protein-arginine deiminase activity (4); agmatinase activity (1); dimethylargininase activity (1); guanidinobutyrase activity (1); guanidinopropionase activity (1)
Aspect: molecular function
Evidence codes: IEA electronic annotation

Genes annotated directly (3):
- AGMAT (agmatinase (putative)): enables, IEA
- ARG1 (arginase 1): enables, IEA
- ARG2 (arginase 2): enables, IEA

Further genes annotated to more specific terms (6):
- PADI1 (peptidyl arginine deiminase 1)
- DDAH1 (dimethylarginine dimethylaminohydrolase 1)
- ALLC (allantoicase)
- PADI2 (peptidyl arginine deiminase 2)
- PADI3 (peptidyl arginine deiminase 3)
- PADI4 (peptidyl arginine deiminase 4)
